Kinase: TYK2 (tyrosine kinase 2)
Species: Homo sapiens
Database: KEA3, Cheng.KSIN library
Content: kinase-substrate interactions compiled by Cheng and colleagues

Substrates (18):
- BCL3 (BCL3 transcription coactivator)
- DOK1 (docking protein 1)
- EIF2AK2 (eukaryotic translation initiation factor 2 alpha kinase 2)
- HCLS1 (hematopoietic cell-specific Lyn substrate 1)
- HNRNPK (heterogeneous nuclear ribonucleoprotein K)
- IFNAR1 (interferon alpha and beta receptor subunit 1)
- IL10RA (interleukin 10 receptor subunit alpha)
- IRF3 (interferon regulatory factor 3)
- MTA1 (metastasis associated 1)
- NPM1 (nucleophosmin 1)
- PAXBP1 (PAX3 and PAX7 binding protein 1)
- PPP1R8 (protein phosphatase 1 regulatory subunit 8)
- RACK1 (receptor for activated C kinase 1)
- SIVA1 (SIVA1 apoptosis inducing factor)
- SMARCC2 (SWI/SNF related BAF chromatin remodeling complex subunit C2)
- TERF2IP (TERF2 interacting protein)
- YWHAE (tyrosine 3-monooxygenase/tryptophan 5-monooxygenase activation protein epsilon)
- ZYX (zyxin)
